# RNA Polymerase I Transcription Termination

Organism: Rattus norvegicus
Source: Reactome, Enrichment Map gene sets
Note: members projected from human orthologs

Genes (28):
- AC109542.1
- Cavin1 (caveolae associated protein 1)
- Ccnh (cyclin H)
- Cdk7 (cyclin-dependent kinase 7)
- Ercc2 (ERCC excision repair 2, TFIIH core complex helicase subunit)
- Ercc3 (ERCC excision repair 3, TFIIH core complex helicase subunit)
- Gtf2h1 (general transcription factor IIH subunit 1)
- Gtf2h2 (general transcription factor IIH subunit 2)
- Gtf2h3 (general transcription factor IIH subunit 3)
- Gtf2h5 (general transcription factor IIH subunit 5)
- LOC120098305 (DNA-directed RNA polymerases I, II, and III subunit RPABC3-like)
- Mnat1 (MNAT1 component of CDK activating kinase)
- Polr1a (RNA polymerase I subunit A)
- Polr1b (RNA polymerase I subunit B)
- Polr1c (RNA polymerase I and III subunit C)
- Polr1e (RNA polymerase I subunit E)
- Polr1f (RNA polymerase I subunit F)
- Polr1g (RNA polymerase I subunit G)
- Polr1h (RNA polymerase I subunit H)
- Polr2e (RNA polymerase II, I and III subunit E)
- Polr2f (RNA polymerase II, I and III subunit F)
- Taf1a (TATA-box binding protein associated factor, RNA polymerase I subunit A)
- Taf1b (TATA-box binding protein associated factor, RNA polymerase I subunit B)
- Taf1c (TATA-box binding protein associated factor, RNA polymerase 1 subunit C)
- Taf1d (TATA-box binding protein associated factor, RNA polymerase I subunit D)
- Tbp (TATA box binding protein)
- Ttf1 (transcription termination factor 1)
- Ubtf (upstream binding transcription factor)

Identifier: R-RNO-73863.1
